# 220 min post first-cleavage Ce

Organism: Caenorhabditis elegans
Source: WormBase development annotations

The time period encompassing the 220th minute post first cleavage at 20 Centigrade with respect to Sulston's lineage tree.

Genes expressed at this stage: WBPaper00040986 (112):
nhr-2 moe-3 nhr-171 attf-4 pes-1 mnm-2 hlh-3 cwn-1 hmg-1.2 saeg-2 zip-9 ref-2 nob-1 pax-3 myrf-2 dpy-31 lir-2 B0310.2 lgmn-1 nfyb-1 attf-2 gadr-1 rbm-26 lin-26 lin-39
mir-61 zip-8 hlh-26 tbx-37 irx-1 ceh-21 nhr-57 egl-27 sdz-28 tlp-1 T22C8.3 lin-11 nhr-68 nhr-49 pgp-3 dmd-4 vab-7 elt-1 ceh-43 lsy-27 ceh-6 sdz-38 tbx-38 tbx-8 dhhc-10
nhr-79 mml-1 rad-54.L2 lin-13 nhr-69 F16B12.6 hlh-1 eor-1 pros-1 isw-1 aptf-4 lin-1 ceh-36 ceh-41 swsn-7 cdc-5L pgp-2 his-72 fkh-4 elt-6 pbrm-1 ceh-16 mep-1 hlh-16 glp-1
tps-2 pha-4 sma-9 C50F7.5 nhr-25 C25D7.10 pal-1 cep-1 skr-8 egl-5 unc-130 ref-1 elt-2 dpl-1 sup-37 eef-1A.1 ceh-27 tbx-9 lin-32 R144.3 nhr-23 mab-5 alr-1 die-1 ges-1
ttx-3 tbx-35 hnd-1 nhr-67 mir-57 F21D5.9 tbx-11 cnd-1 dsl-1 madf-10 ceh-32 mel-28

Identifier: WBls:0000331
Parent terms: is a occurrent; is a C. elegans life stage occurring during gastrulation; part of gastrulating embryo Ce
